cardiomyopathy, familial hypertrophic 27
Homo sapiens, GenCC gene-disease validity submissions

Identifier: MONDO:0054838

Genes (1):
- ALPK3 (alpha kinase 3): moderate (semidominant, Ambry Genetics); strong (autosomal recessive, Labcorp Genetics (formerly Invitae)) PMID:21441111 PMID:26846950; strong (autosomal dominant, Labcorp Genetics (formerly Invitae)) PMID:26846950; strong (autosomal dominant, G2P) PMID:21441111 PMID:26846950; 2 more
